ZNF714 (zinc finger protein 714)
Homo sapiens, ChEA3 tissue library, colon

Content: genes co-expressed with the factor in samples of this tissue

Co-expressed genes (300):
METTL8, NRDE2, XRCC2, ZNF431, MMS22L, ZNF562, ACBD7, RBM28, TEX9, ZNF557, ZNF37A, FAM227A, DDHD1, ZNF121, ORC4, CFAP92, SCD5, SMAD2, ZNF430, SCAI, ACTR3B, DNTTIP2, ASB3, RAD51D, PDE12,
INTU, RPAP2, MTO1, OLA1P3, EYS, DENND2C, PDZD9, PUS7L, TYW5, PGBD4, ZNF670-ZNF695, ZNF37BP, KCNB1, AGO3, MIPOL1, FAM228B, GVQW1, PIAS2, CLN5, ZNF445, AP4S1, TMEM212, FAM241A, TCTN1, CCDC144CP,
ODF2L, MORC4, POLN, CORIN, RPGRIP1L, FER, ZSCAN30, NPFFR1, ZNF713, SRD5A1, USP49, RP5-1063M23.3, ADAM32, WDPCP, CCDC122, POU5F2, RP11-307A17.2, EXOSC6, MED17, SFXN2, RILPL1, FTO, FRK, CYB5R5, MED28,
HTN1, ZC3H14, ICA1L, TBC1D32, CSPG4P12, KIR3DX1, AC017081.1, AC017081.3, SSTR2, KCNG4, LCLAT1, TMC2, WDR31, SLC35E3, NME7, RP5-1000K24.2, RP11-169L17.3, DNAH11, CYSLTR1, ZBTB8A, CYP4F8, PCNX4, PCDHA4, FBXO22, ZNF8,
RP11-58E21.1, MLANA, RP11-646I6.3, TMEM192, KYNU, ZNF766, ZNF519, ZBTB8B, TTL, PCDHA9, CCDC144A, HELB, EFCAB6, TMEM116, KLRD1, USP8, ABRAXAS1, RNFT2, CSMD3, CFAP251, NEK5, CCDC125, AC109486.1, NEDD4, RP11-386I23.1,
HNRNPA1P54, ZNF891, ZNF527, ZNF788P, KIAA1328, ARSG, ZNF426, LIN28A, PLA2G2C, TRAPPC2, ZNF621, ASB18, GSTO2, PLEKHD1, CFAP74, KIAA2012, ZNF674, STK3, MEIOC, MORN3, ZC3H8, DNAL1, ZNF850, AL023806.1, THAP6,
HTN3, POTEI, ZKSCAN3, UGGT2, ZDHHC15, TOGARAM2, STK33, LINC02210, ZNF26, WTIP, LDHAL6CP, SAG, MTRFR, METTL6, ZNF382, KAT7, FGF13, IMPG2, TMEM45A, KCNJ14, DNAJC10, CRPPA, FAM221A, YAF2, ZNF620,
AC007040.11, GPR137C, SHISA9, TTC7B, MCF2L2, RPS6KA5, CCDC150, CA5B, SLC36A2, ADGRD2, YWHAQP5, GLIPR1L2, C2orf92, ARHGAP22, LYRM7, ZNF780A, KIF6, GALR1, DMC1, DRC8, RP11-586D19.1, PPIP5K2, NWD1, SEC14L6, GPALPP1,
TSPAN10, CEACAM22P, PKD1L2, TCF23, UNC80, PPP5D1P, TRIM72, L2HGDH, MAB21L3, CYP1A2, TPTE2P2, ADAMTSL3, SLC25A30, ZNF483, MYLK3, SPATA6L, SLC4A5, C12orf60, ZNHIT3, ATXN3, ATP6V0A2, PARP15, ZNF554, FNTA, C2orf81,
CDIN1, CAPS2, SCART1, SCAND2P, SHC4, ZNF555, RP11-749H20.3, CYP3A43, SLC7A14, LYRM4, OPRM1, METTL21A, EIF4E, TMEM68, ORC6, GYG2P1, RP11-99A14.1, RP11-124L9.2, SLC27A5, ATP9B, SLC13A4, SKA1, CACNA1A, ADAMTS16, RP11-453N18.1,
P2RX5-TAX1BP3, AC004813.1, TPH2, AP002962.1, AC156455.2, C2CD3, RP11-111M22.2, AC009060.1, ZNF765, FRRS1L, CEP135, DLEU1, BSND, RCN2, ESCO2, ZNF383, ACOXL, TRIM73, AACS, ZNF493, TYRO3, AS3MT, CFAP69, AC000367.1, ZNF286B,
TRMT9B, UNC13C, SLC9A7, NANOG, TRUB2, OR7D2, PDCD6IPP2, CFAP54, PLEKHA5, CA6, KCNA7, ZNF419, CCL16, ZFP42, CFAP97D1, CCDC30, GTF2IP7, CCDC38, DYNAP, MACROD2, S100PBP, SLC4A8, TIGD1, PCDHGA8, ST8SIA5
